Anoplopoma fimbria: curated Gene Ontology annotations
Source: UniProt-GOA
Evidence codes: ISS sequence or structural similarity

cellular response to UV-B (biological process, GO:0071493)
- CRIP1 (Cysteine-rich protein 1): involved in, ISS

cellular response to antibiotic (biological process, GO:0071236)
- CRIP1: involved in, ISS

double-strand break repair via homologous recombination (biological process, GO:0000724)
- swi5 (DNA repair protein SWI5 homolog): involved in, ISS

intrinsic apoptotic signaling pathway in response to DNA damage (biological process, GO:0008630)
- CRIP1: involved in, ISS

response to zinc ion (biological process, GO:0010043)
- CRIP1: involved in, ISS

tail-anchored membrane protein insertion into ER membrane (biological process, GO:0071816)
- ubl4a (Ubiquitin-like protein 4A): involved in, ISS

calcium ion binding (molecular function, GO:0005509)
- TNNC1 (Troponin C, slow skeletal and cardiac muscles): enables, ISS

peptide binding (molecular function, GO:0042277)
- CRIP1: enables, ISS

zinc ion binding (molecular function, GO:0008270)
- CRIP1: enables, ISS

BAT3 complex (cellular component, GO:0071818)
- ubl4a: part of, ISS

Swi5-Sfr1 complex (cellular component, GO:0032798)
- swi5: part of, ISS

cytoplasm (cellular component, GO:0005737)
- CRIP1: located in, ISS

cytosol (cellular component, GO:0005829)
- ubl4a: located in, ISS

nucleus (cellular component, GO:0005634)
- ubl4a: located in, ISS
- swi5: located in, ISS
